# regulation of smooth muscle contraction

Organism: Homo sapiens
Source: Harmonizome dataset GO Biological Process Annotations 2023
Set type: biological process
Association: gene-biological process associations from curated gene annotations
Measurement: association by literature curation

Any process that modulates the frequency, rate or extent of smooth muscle contraction. (Gene Ontology, GO_0006940)

Genes (21):
- DAPK3 (death associated protein kinase 3)
- CTTN (cortactin)
- KCNB2 (potassium voltage-gated channel subfamily B member 2)
- MYOCD (myocardin)
- TACR2 (tachykinin receptor 2)
- SETD3 (SET domain containing 3, actin N3(tau)-histidine methyltransferase)
- SRF (serum response factor)
- NMU (neuromedin U)
- CNN1 (calponin 1)
- PLCE1 (phospholipase C epsilon 1)
- F2R (coagulation factor II thrombin receptor)
- PROK2 (prokineticin 2)
- ADRB2 (adrenoceptor beta 2)
- NMUR2 (neuromedin U receptor 2)
- ZDHHC21 (zDHHC palmitoyltransferase 21)
- CHRM3 (cholinergic receptor muscarinic 3)
- CHRNA3 (cholinergic receptor nicotinic alpha 3 subunit)
- CHRM2 (cholinergic receptor muscarinic 2)
- ATP2B1 (ATPase plasma membrane Ca2+ transporting 1)
- SPHK1 (sphingosine kinase 1)
- CAV1 (caveolin 1)

Link: http://amigo.geneontology.org/amigo/term/GO_0006940
